GO term: adenylylsulfate kinase activity
Species: Pseudomonas aeruginosa PAO1
Database: Gene Ontology annotations
Description: Catalysis of the reaction: adenosine 5'-phosphosulfate + ATP = 3'-phosphoadenylyl sulfate + ADP + H+.
Identifier: GO:0004020
Synonyms: adenosine-5'-phosphosulfate 3'-phosphotransferase activity; adenosine-5'-phosphosulphate 3'-phosphotransferase activity; adenylyl-sulfate kinase activity; adenylyl-sulphate kinase activity
Parent terms: is a kinase activity; is a phosphotransferase activity, alcohol group as acceptor
Aspect: molecular function
Evidence codes: IEA electronic annotation

Genes annotated directly (2):
- cysC (adenylyl-sulfate kinase): enables, IEA
- cysN (bifunctional sulfate adenylyltransferase subunit 1/adenylylsulfate kinase): enables, IEA
